GO term: regulation of locomotion involved in locomotory behavior
Species: Caenorhabditis elegans
Database: Gene Ontology annotations
Description: Any process that modulates the frequency, rate, or extent of the self-propelled movement of a cell or organism from one location to another in a behavioral context; the aspect of locomotory behavior having to do with movement.
Identifier: GO:0090325
Parent terms: is a regulation of locomotion; is a regulation of behavior
Regulates: regulates locomotion involved in locomotory behavior
Child terms with annotated genes: positive regulation of locomotion involved in locomotory behavior (20); negative regulation of locomotion involved in locomotory behavior (6)
Aspect: biological process
Evidence codes: IGI genetic interaction; IMP mutant phenotype

Genes annotated directly (8):
- cccp-1 (CARD domain-containing protein): involved in, IGI with egl-3 PMID:24698274; IGI with egl-30 PMID:24698274; IMP PMID:24698274
- ric-19 (Resistance to inhibitors of cholinesterase protein 19): involved in, IGI with rund-1 PMID:24698274
- uev-1 (Ubiquitin-conjugating enzyme E2 ): involved in, IMP PMID:21179194
- rund-1 (RUN domain-containing protein): involved in, IGI with egl-3 PMID:24698274; IGI with egl-30 PMID:24698274; IGI with ric-19 PMID:24698274; IMP (part of mechanosensory behavior; occurs in neuron) PMID:24698274
- gcy-12 (Receptor-type guanylate cyclase gcy-12): involved in, IGI with che-2 PMID:26434723
- unc-7 (Innexin;Innexin unc-7): involved in, IMP PMID:26156999
- egl-3 (Neuroendocrine convertase 2): involved in, IGI with unc-108 PMID:24698274; IGI with cccp-1 PMID:24698274; IGI with rund-1 PMID:24698274; IMP PMID:24698274
- unc-31 (Calcium-dependent secretion activator): involved in, IGI with egl-30 PMID:24698274

Shown not to apply (1):
- vps-54 (Vacuolar protein sorting-associated protein 54): involved in, IMP PMID:27191843

Further genes annotated to more specific terms (22):
vps-53, dat-1, cat-2, eat-2, rig-6, egl-21, vps-52, unc-29, wdr-20, eipr-1, nsun-1, nsun-5, dop-2, usp-46, wdr-48, deg-3, vps-50, unc-38, rnt-1, unc-63, vps-51, bro-1
